Organism: Homo sapiens
Source: Harmonizome dataset Pathway Commons Protein-Protein Interactions
Set type: interacting protein
Association: protein-protein associations from low-throughput or high-throughput protein-protein interaction data
Measurement: association by data aggregation

Genes (18):
- ASH2L (ASH2 like, histone lysine methyltransferase complex subunit)
- CXXC1 (CXXC finger protein 1)
- DPY30 (dpy-30 histone methyltransferase complex regulatory subunit)
- HCFC1 (host cell factor C1)
- OGT (O-linked N-acetylglucosamine (GlcNAc) transferase)
- PAN2 (poly(A) specific ribonuclease subunit PAN2)
- RBBP5 (RB binding protein 5, histone lysine methyltransferase complex subunit)
- SETD1A (SET domain containing 1A, histone lysine methyltransferase)
- SMARCA4 (SWI/SNF related BAF chromatin remodeling complex subunit ATPase 4)
- SMARCC2 (SWI/SNF related BAF chromatin remodeling complex subunit C2)
- TBC1D4 (TBC1 domain family member 4)
- TCF3 (transcription factor 3)
- TET3 (tet methylcytosine dioxygenase 3)
- WDR5 (WD repeat domain 5)
- WDR82 (WD repeat domain 82)
- YWHAG (tyrosine 3-monooxygenase/tryptophan 5-monooxygenase activation protein gamma)
- YWHAH (tyrosine 3-monooxygenase/tryptophan 5-monooxygenase activation protein eta)
- YWHAQ (tyrosine 3-monooxygenase/tryptophan 5-monooxygenase activation protein theta)

Gene set: TET2
tet methylcytosine dioxygenase 2. The protein encoded by this gene is a methylcytosine dioxygenase that catalyzes the conversion of methylcytosine to 5-hydroxymethylcytosine. The encoded protein is involved in myelopoiesis, and defects in this gene have been associated with several myeloproliferative disorders. Two variants encoding different isoforms have been found for this gene. [provided by RefSeq, Mar 2011] (NCBI Entrez Gene Database, 54790)
Link: http://www.ncbi.nlm.nih.gov/gene/54790
